Transcription factor: ZNF425 (zinc finger protein 425)
Species: Homo sapiens
Database: ChEA3 tissue library, lymphatic
Content: genes co-expressed with the factor in samples of this tissue

Co-expressed genes (300):
ZNF599, CAVIN4, GRK7, LINC03042, ASB11, SPHAR, RP11-369K16.1, RP1-99E18.2, AC021106.1, PRKG2, WTAPP1, YWHAZP4, PIP5KL1, SPATA2P1, DPYSL5, RP11-20I23.1, LCTL, SINHCAFP2, AL021546.6, SERINC4, MS4A5, KCNH6, SMIM18, SPDYE7P, ZNF90P3,
AC145141.1, ZNF667, RP11-617J18.1, PCSK2, PBOV1, KCNA6, GTF2IP11, RP13-492C18.2, HNRNPCP6, RP11-211A18.2, PTTG3P, NOXO1, SLC47A2, FGF8, HSP90AA6P, RP11-762H8.2, RPL7P11, CHEK2P2, USH1G, DNAJB3P, LRRC10, KIF5C, PANX3, RPS3AP34, BEST2,
CNPY1, RPH3A, POLR3DP1, CEACAMP10, RP11-475E11.9, RP11-234A1.1, CTD-2206N4.4, MTND3P22, RP11-529F4.1, GRIN3A, RP11-886H22.1, ESRRG, TPI1P1, NACA2, MYO15A, DEPDC4, FDPSP2, RPS2P48, CTC-441N14.4, TFF2, H4C12, CH17-12M21.1, LDHAL6FP, LRTM2, CD164L2,
RP11-240E2.2, POU5F1P4, RP11-697H10.1, GRM6, RP11-488L18.1, HNRNPH1P3, SPATA46, NANOGP1, NPM1P35, RP11-79L9.2, EZH2P1, SLITRK1, RP11-560B16.5, PSG9, GAPDHP24, NUFIP1P1, EIF4BP2, FAXC, XPOTP1, MTCO1P22, RP11-20I20.1, YWHAEP5, RAC1P4, RP4-792G4.3, RP1-296G17.3,
CEACAMP11, KCNMB3P1, PHB1P5, TRIM45, HMGB1P11, ACTL6B, FAM90A17, RP11-552O4.2, FAM135B, KCNQ2, KCND2, KCTD9P3, RPL18AP15, MC2R, OSBPL9P2, DBF4P1, IRX2, RSPH3, AC009948.7, AP000361.2, RP11-311D14.1, RP11-713C19.2, SPMAP2, RP1-179P9.3, REPS1,
SGO1P1, PSG1, HMGB1P46, RP1-136J15.5, PSG6, MTCO3P43, MTND5P8, DYNLL1P1, AC016734.2, USH2A, NEUROD4, CEP170P1, RP1-4G17.5, ATOH1, PAICSP4, SOX1, RP5-837M10.1, AC104131.1, AL356806.3, C2orf69P3, CBLL2, RP3-481A17.1, SHISAL2B, MTND1P35, RP13-638C3.6,
SAGE2P, MTCO1P21, AC136352.2, REXO1L6P, GRXCR1, UBE2V1P11, HSPB9, RP6-159A1.2, CTC-575C13.4, RP11-272P10.3, HTR1F, RP11-568G20.2, CUL4AP1, VN1R69P, SOD2P1, YPEL5P3, RP11-447H19.2, RP11-551G24.3, AKIRIN1P1, FAM166AP2, SALL3, SHC1P1, RP11-321E2.9, BRAFP1, OR4C13,
RP11-321E2.7, CNTNAP5, UNCX, RP11-321E2.8, LUZP4, OR4D9, VTI1BP4, KRT18P20, ADAM24P, PCDHB18P, AL357140.1, RP11-25J3.2, AC092568.1, KCNJ18, RP11-249L21.4, AK4P6, CICP9, MSI1, CRIPTOP2, AC004022.8, HTR3B, CHCHD2P6, CCER2, ZNF479, OR7C1,
POU4F2, RP11-65E22.2, ZIM2, POU1F1, TCP10L3, ZNF859P, C18orf63, RP11-301G23.1, CELF3, SSXP10, UNC79, BCRP7, THAP12P1, BARHL1, RP4-614C10.1, CCNB3P1, FEM1A, RPS3AP39, RP1-203P18.1, PCLO, ZMAT4, SKA2P1, CLK2P1, CDK5R2, KLF2P4,
ADAM11, SNRPD2P1, TMEM67, PMCHL2, POU3F2, ASIC4, DPP10, SLC31A1P1, TMEM25, HMGN2P3, ZFHX2, TFAP2B, ELOA3BP, RAX, ATF4P3, RP11-666O2.4, RBFOX1, SLC13A1, GAPDHP72, RP11-656G20.1, PSAPL1, CYP2D8P, PGAP1, SEZ6L, SEZ6,
ELAVL3, TMEM215, TMEM253, RAB36, ACRV1, CELF4, ERCC6, INSM1, SSX9P, TUBAP2, DUX4L32, MYT1L, PCDH8, ZNF536, RP11-64D22.1, CFAP61, DPY19L2P1, CPNE6, CELSR2, YBX1P1, PKIB, RCOR2, RP11-389C8.1, AC004980.9, PRDX1P1,
YWHAZP2, CTB-16J4.1, RRM2P3, TTLL8, PCNPP5, ATRNL1, RPL7P25, AC005477.1, HNRNPA1P15, RP11-160C18.2, KLHL10, SPTBN2, ST8SIA5, EEF1A1P1, HEPACAM2, RP11-101E3.5, RP11-490K7.4, SYT12, SEMA3E, AHCYP4, ISL1, TRIM60P19, SYT8, DPPA4, LPO
